Cell type: Infundibulum basal layer cell, Hair follicle
Species: Mus musculus
Database: CellMarker 2.0
Papers: Troy/Tnfrsf19 marks epidermal cells that govern interfollicular epidermal renewal and cornification. Stem cell reports 2021 (PMID 34358453)
Tissue: Hair follicle
Condition: normal

Marker genes (1):
- Tnfrsf19 (tumor necrosis factor receptor superfamily, member 19): reported as Troy; experiment (PMID 34358453)
